PKMYT1 (protein kinase, membrane associated tyrosine/threonine 1)
Homo sapiens, KEA3, STRING library

Content: functional partners from STRING

Associated proteins (1210):
A1BG-AS1, ABL1, ACP1, ACSM3, ACTA1, ACTA2, ACTB, ACTC1, ACTG1, ACTG2, ACTN4, ADA, ADAMTSL4, AGBL5, AHCY, AHCYL1, AIRE, AK6, AKAP19, AKT1, AKT2, AKT3, ALK, AMN1, ANAPC1,
ANAPC11, ANAPC2, ANGEL1, ANK1, ANK2, ANK3, ANKAR, ANKDD1A, ANKDD1B, ANKEF1, ANKLE1, ANKRD44, ANKRD53, ANKRD60, ANKRD61, ANKRD65, ANKS3, ANKS6, ANLN, APC, ARHGAP11A, ARHGAP19, ARHGAP27, ARHGAP39, ARHGEF4,
ARPP19, ASB7, ASF1B, ASPM, ASPN, ATAD2, ATAD3A, ATF2, ATF7, ATG7, ATM, ATP2A1, ATP2A2, ATP2A3, ATP2C1, ATP2C2, ATR, ATRX, AUNIP, AURKA, AURKB, AURKC, BARD1, BCL2, BCL2L12,
BGN, BIRC5, BIRC6, BIVM-ERCC5, BLM, BNIP3, BNIP3L, BOLA2, BOLA2B, BOP1, BORA, BRCA1, BRCA2, BRIP1, BRSK1, BRSK2, BRWD1, BRWD3, BTAF1, BTK, BUB1, BUB1B, BUB1B-PAK6, BUB3, BYSL,
CACUL1, CAMK1, CAMK1D, CAMK1G, CAMK2A, CAMK2D, CAMK4, CAMKK1, CAMKK2, CAMKV, CAPS, CAPS2, CAPSL, CBX2, CCDC74B, CCNA1, CCNA2, CCNB1, CCNB2, CCNB3, CCND1, CCND2, CCND3, CCNE1, CCNE2,
CCNF, CCNG1, CCNG2, CCNH, CCNI, CCNI2, CCNJL, CCNL1, CCNL2, CCNO, CCNP, CD3E, CDC14A, CDC14B, CDC20, CDC20B, CDC25A, CDC25B, CDC25C, CDC27, CDC34, CDC37, CDC42, CDC45, CDC6,
CDC7, CDCA2, CDCA3, CDCA4, CDCA5, CDCA7, CDCA8, CDIPT, CDK1, CDK10, CDK12, CDK14, CDK15, CDK16, CDK17, CDK18, CDK19, CDK2, CDK20, CDK3, CDK4, CDK5RAP1, CDK6, CDK7, CDK8,
CDK9, CDKL1, CDKL4, CDKN1A, CDKN1B, CDKN1C, CDKN2A, CDKN2C, CDKN3, CDT1, CENPA, CENPE, CENPF, CENPH, CENPI, CENPM, CENPN, CENPO, CENPU, CENPW, CEP55, CFAP44, CHAF1A, CHAF1B, CHAMP1,
CHCT1, CHD1, CHD1L, CHD3, CHD4, CHD5, CHD6, CHD7, CHD8, CHD9, CHEK1, CHEK2, CHKA, CHKB, CHN1, CHN2, CHTF18, CILP2, CIMAP1D, CIP2A, CIT, CKAP2L, CKAP5, CKS1B, CKS2,
CLASP1, CLASP2, CLDN6, CLDN8, CLIP4, CLSPN, CMC2, CNPPD1, COL18A1, COP1, CPEB1, CREB3L1, CRLS1, CSK, CSNK1G2, CSNK2A2, CTPS1, CUL1, CUL3, CWF19L2, DAAM1, DAAM2, DAPK2, DAPK3, DAZAP1,
DBF4, DBF4B, DCLK1, DDX11, DEPDC1, DEPDC1B, DHCR7, DHFR, DHX16, DIAPH3, DIS3, DIS3L, DIS3L2, DLGAP5, DMTF1, DMWD, DNA2, DNAI4, DNAJC6, DNAJC9, DNALI1, DNHD1, DNMBP, DNMT1, DSCC1,
DTL, DTYMK, DUSP1, DUSP10, DUSP12, DUSP13B, DUSP14, DUSP15, DUSP16, DUSP18, DUSP19, DUSP2, DUSP21, DUSP22, DUSP23, DUSP26, DUSP28, DUSP29, DUSP3, DUSP4, DUSP5, DUSP6, DUSP7, DUSP8, DUSP9,
DUT, DYNC2I2, DYRK1A, DYRK1B, DYRK2, DYRK3, DYRK4, E2F1, E2F2, E2F3, E2F4, E2F5, E2F6, E2F7, E2F8, ECT2, ECT2L, EEF1E1, EEF1G, EFHB, EIF2AK1, EIF2S3, EIF4E, ELAVL1, EME1,
EML1, EML2, EML3, EML4, EML5, EML6, ENSA, EP400, EP400P1, EPHA2, EPHA4, EPHB4, EPM2A, ERCC2, ERCC5, ERCC6, ERCC6L, ERCC6L2, ESPL1, EXO1, EXOC3, EXOC3L1, EXOC3L2, EXOC3L4, EXOSC9,
EZH2, FAM20C, FAM89B, FANCA, FANCD2, FANCG, FANCI, FANCM, FASTKD4, FBXL12, FBXL13, FBXL14, FBXL15, FBXL16, FBXL17, FBXL19, FBXL22, FBXL3, FBXL4, FBXL6, FBXL7, FBXL9P, FBXO39, FBXO42, FBXO43,
FBXO5, FBXW7, FBXW9, FEM1A, FEM1B, FEM1C, FEN1, FER, FES, FLNA, FLNB, FLYWCH1, FMN1, FMNL1, FOS, FOSL1, FOXA1, FOXA2, FOXA3, FOXC1, FOXC2, FOXD1, FOXD2, FOXD3, FOXD4,
FOXD4L1, FOXD4L3, FOXD4L4, FOXD4L5, FOXD4L6, FOXE1, FOXE3, FOXF1, FOXF2, FOXG1, FOXH1, FOXI1, FOXI2, FOXI3, FOXJ1, FOXJ2, FOXJ3, FOXK1, FOXK2, FOXL1, FOXL2, FOXM1, FOXN1, FOXN2, FOXN3,
FOXN4, FOXO1, FOXO3, FOXO4, FOXO6, FOXP1, FOXQ1, FOXR1, FOXR2, FOXS1, FRY, FRYL, FZR1, GADD45G, GAK, GALK1, GALK2, GALNT13, GAPDH, GAS2L3, GEN1, GFUS, GINS1, GINS2, GMNN,
GNB1L, GPS1, GRID2IP, GRTP1, GSK3A, GSK3B, GSTT2B, GTF2H4, GTSE1, GZMK, H1-0, H1-10, H2AC13, H2AC17, H2AX, H2AZ1, H2AZ2, H2BC10, H2BC12L, H2BC13, H2BC15, H2BC17, H2BC18, H2BC21, H2BC3,
H2BC4, H2BC5, H2BC6, H2BC7, H2BC8, H2BC9, H3-7, H3C10, H3C2, HACE1, HASPIN, HAT1, HDAC1, HDAC2, HDAC3, HELLS, HELZ2, HES4, HIP1, HIP1R, HIPK1, HIPK2, HIPK3, HIPK4, HJURP,
HLTF, HMGA1, HMGB2, HMGCLL1, HMMR, HNRNPAB, HOXB13, HSF1, HSP90AA1, HSP90AB1, HSP90B1, HUNK, HUS1, IDNK, IFT122, IFT80, IGBP1, IGF1R, IGFBP2, IL34, IL4R, ILK, IMPDH1, INCENP, INO80,
INSR, INSRR, IP6K1, IP6K2, IP6K3, IPMK, IPO4, IQCB1, IQGAP1, IQGAP2, IQGAP3, IRAK1, IRAK2, IRAK4, KAT2A, KAT2B, KATNIP, KDM2A, KDM2B, KIAA1586, KIF11, KIF12, KIF13A, KIF13B, KIF14,
KIF15, KIF16B, KIF17, KIF18A, KIF18B, KIF19, KIF1A, KIF1B, KIF1C, KIF20A, KIF20B, KIF21A, KIF21B, KIF22, KIF23, KIF24, KIF25, KIF26A, KIF26B, KIF27, KIF2A, KIF2B, KIF2C, KIF3A, KIF3B,
KIF3C, KIF4A, KIF4B, KIF5A, KIF5B, KIF5C, KIF6, KIF7, KIF9, KIFC1, KIFC2, KIFC3, KNL1, KNSTRN, KNTC1, KPNA2, KREMEN2, LCK, LCP1, LIG1, LIMS1, LIN37, LIN9, LMNB1, LMNB2,
LONRF2, LRR1, LRRK1, LRRK2, LSM14A, LSM14B, MAD2L1, MAD2L2, MAP2K1, MAP2K2, MAP2K3, MAP2K5, MAP3K11, MAP3K4, MAP3K8, MAPK1, MAPK10, MAPK11, MAPK12, MAPK13, MAPK14, MAPK15, MAPK3, MAPK4, MAPK6,
MAPK7, MAPK8, MAPK9, MAPKAPK2, MAPKAPK3, MAPKAPK5, MARS1, MAST1, MASTL, MCIDAS, MCM10, MCM2, MCM3, MCM4, MCM5, MCM6, MCM7, MCM8, MCMBP, MCMDC2, MED23, MEIOB, MELK, MET, MFAP2,
MFSD1, MIXL1, MKI67, MKNK2, MND1, MOB1A, MOB1B, MOB2, MOCS3, MOS, MRE11, MRPL12, MSH2, MSH6, MST1R, MTFP1, MTFR2, MTOR, MUS81, MXD3, MXD4, MYB, MYBL1, MYBL2, MYC,
MYCN, MYH1, MYH10, MYH11, MYH3, MYH4, MYH6, MYH7, MYH7B, MYH8, MYH9, MYL12A, MYLK2, MYLK4, MYO19, MYO1G, MYO5A, MYO5B, MYO5C, MYO9A, MYO9B, MYT1, NAA20, NAB2, NAE1,
NAP1L1, NAP1L4, NASP, NCAPD2, NCAPD3, NCAPG, NCAPG2, NCAPH, NCAPH2, NDC1, NDC80, NEIL3, NEK2, NEK3, NEK6, NEK7, NELFB, NIM1K, NKAPL, NKTR, NPM3, NRARP, NUAK1, NUAK2, NUCLEOLIN,
NUDT1, NUDT5, NUDT7, NUDT8, NUF2, NUSAP1, NWD1, NWD2, OIP5, OR1C1, ORC1, ORC2, ORC5, ORC6, ORMDL1, ORMDL2, ORMDL3, OXSR1, P3H4, PA2G4, PABPC1, PAK1, PAK2, PAK3, PAK4,
PAK5, PAQR4, PASK, PBK, PCLAF, PCNA, PDIK1L, PFN1, PFN2, PFN4, PHC3, PHF21A, PHF21B, PHIP, PHKG1, PHKG2, PI4KA, PIAS1, PIAS2, PIAS3, PIAS4, PIDD1, PIF1, PIM1, PIM2,
PIM3, PIMREG, PIN1, PKN1, PKN2, PKN3, PLIN3, PLK1, PLK2, PLK3, PLK4, PLK5, PLS1, PLS3, PNCK, POC1A, POLA1, POLA2, POLD1, POLD2, POLE, POLE2, POLQ, POLR2H, PORCN,
POTEE, POTEF, POTEI, POTEJ, PPEF1, PPEF2, PPID, PPIF, PPIG, PPM1G, PPP1CA, PPP1CB, PPP1CC, PPP1R11, PPP1R12B, PPP1R14B, PPP2CA, PPP2CB, PPP2R1A, PPP2R1B, PPP2R2A, PPP2R2B, PPP2R2C, PPP2R2D, PPP2R5A,
PPP2R5B, PPP2R5C, PPP2R5D, PPP2R5E, PPP3CA, PPP3CB, PPP3CC, PPP4C, PPP5C, PPP5D1P, PPP6C, PRC1, PREX1, PREX2, PRIM1, PRIM2, PRKAA1, PRKAA2, PRKACA, PRKACG, PRKCD, PRKCE, PRKCH, PRKCI, PRKCQ,
PRKDC, PRMT5, PRPF19, PRPS1, PRPS2, PRR11, PRRX1, PRSS45P, PSKH1, PSKH2, PSMC3IP, PSMD5, PSMD7, PSRC1, PTEN, PTGES3, PTMA, PTPA, PTPDC1, PTPRG, PTPRQ, PTPRZ1, PTTG1, PUM1, PUM2,
PYCR1, RAC1, RAC2, RAC3, RACGAP1, RAD1, RAD17, RAD21, RAD21L1, RAD50, RAD51, RAD51AP1, RAD51B, RAD51D, RAD54B, RAD54L, RAD54L2, RADIL, RANBP1, RASGRF1, RASGRP4, RASIP1, RB1, RBBP4, RBL1,
RBL2, RBMS1, RBMS2, RBMS3, RBX1, RCC1, RCC2, REC8, RECQL, RECQL4, RECQL5, RFC3, RFC4, RFC5, RFWD3, RHOV, RIPK4, RMI2, RNASEH2A, RNASEL, RNF126, RNF133, RNF148, RNF8, RNFT1,
RNFT2, RPA1, RPA3, RPLP0, RPS6KA1, RPS6KA2, RPS6KA3, RPS6KA6, RPS6KB1, RPS6KB2, RRM1, RRM2, RRM2B, RRS1, RUMY2, RUMY3, RUMY4, RUVBL2, SAC3D1, SACK1D, SAE1, SAPCD2, SBK2, SEPTIN1, SEPTIN12,
SEPTIN2, SEPTIN3, SEPTIN4, SEPTIN5, SEPTIN7, SEPTIN9, SF3B3, SGK1, SGK2, SGK3, SGO1, SH3PXD2A, SHCBP1, SHISA5, SHPRH, SKA1, SKA3, SKP1, SKP2, SLBP, SLC1A5, SLC23A1, SLC23A2, SLC23A3, SLC25A10,
SLC2A1, SLC2A10, SLC2A11, SLC2A12, SLC2A13, SLC2A14, SLC2A2, SLC2A3, SLC2A4, SLC2A5, SLC2A6, SLC2A7, SLC2A8, SLC2A9, SLC33A1, SLC33A2, SLC37A1, SLC37A2, SLC37A3, SLC37A4, SLC67A1, SLF1, SLMAP, SMARCA1, SMARCA2,
SMARCA4, SMARCA5, SMARCAL1, SMC1A, SMC1B, SMC2, SMC3, SMC4, SMC5, SMG1, SMPD2, SNAPC4, SNRPA, SOS1, SOS2, SPAG5, SPATA13, SPC24, SPC25, SPNS1, SPNS2, SPNS3, SPO11, SPTBN2, SRCAP,
SRF, SSH1, SSH2, SSH3, STARD9, STEAP3, STIL, STIP1, STK11, STK17A, STK17B, STK24, STK25, STK26, STK32A, STK32B, STK32C, STK33, STK39, STK40, STRADA, STYX, STYXL1, STYXL2, SUCLG1,
SUV39H1, SYMPK, TACC3, TAF5, TAF5L, TAF9B, TATDN1, TATDN2, TATDN3, TBC1D2, TBC1D2B, TBC1D30, TBCE, TBL1X, TBL1XR1, TBL2, TBPL1, TCF19, TEAD2, TEAD3, TEAD4, TEDC2, TEN1-CDK3, TEP1, TESK2,
TFDP1, TFEC, TGOLN2, TICRR, TIMELESS, TINAG, TIPIN, TJP1, TJP2, TJP3, TK1, TMEM250, TNFAIP2, TNKS, TNKS2, TNS1, TNS2, TNS3, TNS4, TONSL, TOP2A, TOP2B, TOP3B, TOPBP1, TP53,
TP53BP1, TP63, TP73, TPM1, TPM2, TPM3, TPM4, TPT1, TPTE, TPTE2, TPX2, TRAF7, TRAIP, TRAP1, TRDMT1, TRIB1, TRIB2, TRIB3, TRIP13, TROAP, TRRAP, TSPOAP1, TSSK1B, TSSK2, TSSK3,
TSSK4, TSSK6, TTC28, TTC4, TTF1, TTK, TUBA1B, TUBA1C, TUBB, TUBG1, TUBGCP3, TUBGCP6, TXK, TXNL4A, TXNL4B, TYMS, U2SURP, UBA1, UBA2, UBA3, UBA5, UBA6, UBA7, UBE2A, UBE2B,
UBE2C, UBE2D1, UBE2D2, UBE2D3, UBE2D4, UBE2E1, UBE2E2, UBE2E3, UBE2G1, UBE2I, UBE2J1, UBE2K, UBE2L3, UBE2L6, UBE2N, UBE2O, UBE2R2, UBE2S, UBE2T, UBE2U, UBE2W, UBE2Z, UBE3C, UHRF1, ULK3,
UNG, UPK2, VARS1, VRK1, WDFY1, WDFY2, WDHD1, WDR17, WDR18, WDR20, WDR33, WDR37, WDR38, WDR59, WDR62, WDR77, WDR91, WDR97, WEE1, WEE2, WRN, XPO1, XRCC2, XRCC3, XRCC6,
YBX1, ZAR1, ZAR1L, ZFP36, ZFP36L1, ZFP36L2, ZNRD2, ZRANB3, ZWILCH, ZWINT
